# lateral line ganglion

Organism: Danio rerio
Source: FishEnrichr library Phenotype GeneRIF Predicted zscore
Set type: genes predicted for the term from their co-expression with genes already linked to it

Genes (63):
- cetn4 (centrin 4)
- ift56 (intraflagellar transport 56)
- ahi1 (Abelson helper integration site 1)
- cdkl1 (cyclin dependent kinase like 1 (CDC2 related kinase))
- atp6ap2 (ATPase H+ transporting accessory protein 2)
- pcsk5a (proprotein convertase subtilisin/kexin type 5a)
- plekha7a (pleckstrin homology domain containing A7a)
- myo6b (myosin VIb)
- ncln (nicalin)
- cep72 (centrosomal protein 72)
- piwil1 (piwi-like RNA-mediated gene silencing 1)
- tmem67 (transmembrane protein 67)
- dmrt1 (doublesex and mab-3 related transcription factor 1)
- s100s (S100 calcium binding protein S)
- six1b (SIX homeobox 1b)
- bdnf (brain derived neurotrophic factor)
- nr2f1b (nuclear receptor subfamily 2, group F, member 1b)
- ttll3 (tubulin tyrosine ligase-like family, member 3)
- gsdf (gonadal somatic cell derived factor)
- rbm24a (RNA binding motif protein 24a)
- atoh1a (atonal bHLH transcription factor 1a)
- hey1 (hes related family bHLH transcription factor with YRPW motif 1)
- oc90 (otoconin 90)
- pax2a (paired box 2a)
- fgf10b (fibroblast growth factor 10b)
- pth4 (parathyroid hormone 4)
- nusap1 (nucleolar and spindle associated protein 1)
- znfl1 (zinc finger-like gene 1)
- kif17 (kinesin family member 17)
- daw1 (dynein assembly factor with WD repeats 1)
- tshr (thyroid stimulating hormone receptor)
- atp2b1a (ATPase plasma membrane Ca2+ transporting 1a)
- sycp1 (synaptonemal complex protein 1)
- cdc14aa (cell division cycle 14Aa)
- dnaaf4 (dynein axonemal assembly factor 4)
- grem2b (gremlin 2, DAN family BMP antagonist b)
- gfi1aa (growth factor independent 1A transcription repressor a)
- cib2 (calcium and integrin binding family member 2)
- kctd12.1 (potassium channel tetramerization domain containing 12, tandem duplicate 1)
- sox21a (SRY-box transcription factor 21a)
- otol1a (otolin 1a)
- foxj1a (forkhead box J1a)
- zic3 (zic family member 3 heterotaxy 1 (odd-paired homolog, Drosophila))
- drc4 (dynein regulatory complex subunit 4)
- dlx5a (distal-less homeobox 5a)
- dlx2a (distal-less homeobox 2a)
- tmc1 (transmembrane channel-like 1)
- kremen1 (kringle containing transmembrane protein 1)
- efnb2b (ephrin B2b)
- slc17a8 (solute carrier family 17 member 8)
- asic4b (acid sensing ion channel subunit family member 4b)
- popdc2 (popeye domain cAMP effector 2)
- cfap298 (cilia and flagella associated protein 298)
- pitx2 (paired-like homeodomain 2)
- dnaaf11 (dynein axonemal assembly factor 11)
- zic2a (zic family member 2 (odd-paired homolog, Drosophila), a)
- odad3 (outer dynein arm docking complex subunit 3)
- kcng4b (potassium voltage-gated channel modifier subfamily G member 4b)
- slc2a10 (solute carrier family 2 member 10)
- disc1 (DISC1 scaffold protein)
- bbs7 (Bardet-Biedl syndrome 7)
- tmc2a (transmembrane channel-like 2a)
- cfap53 (cilia and flagella associated protein 53)
